Organism: Saccharomyces cerevisiae S288C
Source: Saccharomyces Genome Database phenotype annotations

Genes whose perturbation gives this phenotype (16):
- FYV7 (Fyv7p): null, homozygous diploid, competitive growth PMID:16738548
- FTH1 (Fth1p): null, homozygous diploid, competitive growth PMID:16738548
- MRPL16 (mitochondrial 54S ribosomal protein uL16m MRPL16): null, homozygous diploid, competitive growth PMID:16738548
- ADE1 (phosphoribosylaminoimidazolesuccinocarboxamide synthase): null, homozygous diploid, competitive growth PMID:16738548
- MRP51 (mitochondrial 37S ribosomal protein bS1m MRP51): null, homozygous diploid, competitive growth PMID:16738548
- PET122 (Pet122p): null, homozygous diploid, competitive growth PMID:16738548
- RAD50 (MRX complex DNA-binding subunit): null, homozygous diploid, competitive growth PMID:16738548
- ACE2 (DNA-binding transcription factor ACE2): null, homozygous diploid, competitive growth PMID:16738548
- MNN2 (alpha-1,2-mannosyltransferase MNN2): null, homozygous diploid, competitive growth PMID:16738548
- BUD21 (Bud21p): null, homozygous diploid, competitive growth PMID:16738548
- YBR144C (uncharacterized protein): null, homozygous diploid, competitive growth PMID:16738548
- ELO2 (fatty acid elongase ELO2): null, homozygous diploid, competitive growth PMID:16738548
- TED1 (Ted1p): null, homozygous diploid, competitive growth PMID:16738548
- SPT3 (transcriptional regulator SPT3): null, homozygous diploid, competitive growth PMID:16738548
- RPA34 (DNA-directed RNA polymerase I subunit RPA34): null, homozygous diploid, competitive growth PMID:16738548
- PFA4 (palmitoyltransferase PFA4): null, homozygous diploid, competitive growth PMID:16738548

Phenotype: resistance to chemicals: decreased (topotecan)
Parent terms: is a resistance to chemicals: decreased
